Organism: Homo sapiens
Source: KEA3, Cheng.KSIN library
Content: kinase-substrate interactions compiled by Cheng and colleagues

Substrates (10):
GADD45A, GPSM2, H3C1, MDM4, MTA1, PPP1R13L, PPP2R1B, PRC1, PRDX1, ZHX1

Kinase: PBK (PDZ binding kinase)
